# tRNA (cytidine) methyltransferase activity

Organism: Drosophila melanogaster
Source: Gene Ontology annotations
Aspect: molecular function
Evidence codes: IEA electronic annotation; ISS sequence or structural similarity

Catalysis of the reaction: S-adenosyl-L-methionine + tRNA = S-adenosyl-L-homocysteine + tRNA containing methylcytosine.

Genes annotated directly (4):
- CG34195 (uncharacterized protein): enables, ISS
- Mettl2 (Methyltransferase like 2): enables, ISS
- Trm7-32 (tRNA methyltransferase 7-32): enables, IEA
- Trm7-34 (tRNA methyltransferase 7-34): enables, IEA

Further genes annotated to more specific terms (4):
CG11109, CG18048, Mt2, Nsun2

Identifier: GO:0016427
Synonyms: tRNA (cytosine) methyltransferase activity
Parent terms: is a tRNA methyltransferase activity; is a S-adenosylmethionine-dependent methyltransferase activity
Child terms with annotated genes: tRNA (cytidine-N5)-methyltransferase activity (3); tRNA (cytidine-N3)-methyltransferase activity (2); tRNA (cytidine(32)-2'-O-ribose)-methyltransferase activity (1); tRNA (cytidine(4)/adenine(4)-2'-O-ribose)-methyltransferase activity (1); tRNA (cytidine(34)-2'-O-ribose)-methyltransferase activity (2)
